Gene set: Diffuse Large B-Cell Lymphoma Refractory
Species: Homo sapiens
Database: Harmonizome dataset DisGeNET Gene-Disease Associations
Link: https://www.disgenet.org/browser/0/1/0/C0855112
Set type: disease
Association: gene-disease associations curated from genetic association studies
Measurement: genetic association by data aggregation from genome-wide association and other genetic association studies

Genes (28):
MS4A1, CD79B, BCL2, NFKBIZ, NFKBIE, CASP1, PIK3CA, UGT1A1, VEGFA, STAT6, TRIM13, CASR, CD19, CXADR, PRKAR1A, PIK3CG, PDE4B, KRT20, ARR3, PIK3CD, SPG7, PIK3CB, CES2, MYC, PDE4A,
ZC3H12D, FLT1, NR1I3
